GO term: positive regulation of antigen receptor-mediated signaling pathway
Species: Sus scrofa
Database: Gene Ontology annotations
Description: Any process that activates or increases the frequency, rate or extent of signaling pathways initiated by the cross-linking of an antigen receptor on a B- or T cell.
Identifier: GO:0050857
Synonyms: positive regulation of antigen receptor mediated signalling pathway; up regulation of antigen receptor-mediated signaling pathway; up-regulation of antigen receptor-mediated signaling pathway; upregulation of antigen receptor-mediated signaling pathway
Parent terms: is a positive regulation of signal transduction; is a positive regulation of immune response; is a regulation of antigen receptor-mediated signaling pathway
Regulates: positively regulates antigen receptor-mediated signaling pathway
Child terms with annotated genes: positive regulation of B cell receptor signaling pathway (4); positive regulation of T cell receptor signaling pathway (11)
Aspect: biological process
Evidence codes: IEA electronic annotation

Genes annotated directly (1):
- PTPRC (protein tyrosine phosphatase receptor type C): involved in, IEA

Further genes annotated to more specific terms (14):
CARD11, CD226, CD28, CD81, CD86, IKBKG, NECTIN2, NFAM1, PRKCH, PRKD2, STAP1, TESPA1, TRAT1, UBR2
